Organism: Homo sapiens
Source: Harmonizome dataset HMDB Metabolites of Enzymes
Set type: metabolite
Association: protein-metabolite associations by manual literature curation
Measurement: association by literature curation

Genes (34):
- PNLIP (pancreatic lipase)
- CPT1B (carnitine palmitoyltransferase 1B)
- APOB (apolipoprotein B)
- LIPC (lipase C, hepatic type)
- APOC3 (apolipoprotein C3)
- LIPE (lipase E, hormone sensitive type)
- CPT2 (carnitine palmitoyltransferase 2)
- PNPLA4 (patatin like domain 4, phospholipase and triacylglycerol lipase)
- MOGAT3 (monoacylglycerol O-acyltransferase 3)
- P4HB (prolyl 4-hydroxylase subunit beta)
- APOE (apolipoprotein E)
- DGAT1 (diacylglycerol O-acyltransferase 1)
- SLC27A1 (solute carrier family 27 member 1)
- APOA5 (apolipoprotein A5)
- LIPG (lipase G, endothelial type)
- LIPF (lipase F, gastric type)
- DGAT2 (diacylglycerol O-acyltransferase 2)
- CETP (cholesteryl ester transfer protein)
- LPL (lipoprotein lipase)
- APOA4 (apolipoprotein A4)
- PLB1 (phospholipase B1)
- APOA1 (apolipoprotein A1)
- PNLIPRP2 (pancreatic lipase related protein 2 (gene/pseudogene))
- MOGAT1 (monoacylglycerol O-acyltransferase 1)
- MTTP (microsomal triglyceride transfer protein)
- CEL (carboxyl ester lipase)
- MOGAT2 (monoacylglycerol O-acyltransferase 2)
- CD36 (CD36 molecule (CD36 blood group))
- PNLIPRP1 (pancreatic lipase related protein 1)
- CES1 (carboxylesterase 1)
- CPT1A (carnitine palmitoyltransferase 1A)
- MGLL (monoglyceride lipase)
- PNPLA3 (patatin like domain 3, 1-acylglycerol-3-phosphate O-acyltransferase)
- LIPA (lipase A, lysosomal acid type)

Gene set: TG(20:3(5Z,8Z,11Z)/18:3(9Z,12Z,15Z)/20:4(8Z,11Z,14Z,17Z))
Link: http://www.hmdb.ca/metabolites/HMDB51296
